Organism: Homo sapiens
Source: Enrichr library Rare Diseases GeneRIF Gene Lists
Set type: genes associated with a disease
Resource: https://www.ncbi.nlm.nih.gov/gene/about-generif

Genes (123):
BCL2, BECN1, XIAP, YAP1, FSCN1, NFE2L2, CTNNB1, MMP7, VIM, SNAI1, BRAF, S100A6, CDH1, EGFR, ABCB11, BAX, L1CAM, SNAI2, IL6, CUL4A, KRT19, SCTR, LCN2, IGF2BP3, RASSF1,
FGFR4, TFF1, TP53, TGFB1, KLRK1, AKT1, SPP1, CXCL8, PPARG, FOXP3, PROM1, TFF2, PDCD4, ABCB4, NAT2, MTHFR, MIR34A, GAB1, MIR21, ARID1A, CDX2, MUC4, MAPK1, S100P, PSMD10,
SFN, NFKB1, STAT3, GNAS, SOCS3, SMAD4, MBD2, PTEN, HDGF, PIK3CA, MUTYH, NGF, MMP3, PRKCI, SLC2A1, GPC3, CCND1, NAT1, ANGPT2, CDKN1B, FBXW7, MIR122, SKP2, ERBB2, KRAS,
VEGFA, MUC1, MMP2, MCL1, GLI1, MIR373, CXCL12, IDH2, SHH, MET, NQO1, MSLN, BMI1, FGFR2, ROS1, BSG, CD274, SALL4, AFP, EZH2, ASPH, MIR26A1, CDKN2A, CDH2, MMP9,
SLC7A5, SFRP1, NOTCH1, PKM, SPRR2A, CXCR4, S100A4, LAMC2, RHOC, POSTN, MAPK3, PTGS2, FHIT, PBRM1, TERT, MYC, BAP1, CD44, WWOX, VEGFC, IDH1, MTOR, ANXA1

Gene list: Intrahepatic cholangiocarcinoma
